mitotic spindle polar microtubule
Saccharomyces cerevisiae S288C, Gene Ontology annotations

Any of the mitotic spindle microtubules that come from each pole and overlap at the spindle midzone.

Identifier: GO:1990537
Parent terms: is a polar microtubule; is a mitotic spindle microtubule
Aspect: cellular component
Evidence codes: IBA biological aspect of ancestor; IDA direct assay

Genes annotated directly (2):
- KIP1 (Kip1p): is active in, IDA PMID:16533946
- DAM1 (Dam1p): is active in, IBA
